GO term: nuclear pore central transport channel
Species: Dictyostelium discoideum
Database: Gene Ontology annotations
Description: The central substructure of the nuclear pore complex (NPC), through which nucleocytoplasmic transport of RNAs, proteins and small molecules occurs. The central transport channel is filled with FG-nucleoporins, which form a selective barrier and provide a series of binding sites for transporter proteins. Characterized S. cerevisiae FG-nucleoporins include Nup159p, Nup145Np, Nup116p, Nup100p, Nsp1p, Nup57p, Nup49p, Nup42p, Nup53p, Nup59p/Asm4p, Nup60p and Nup1. Characterized vertebrate FG-nucleoporins include Nup214, Nup98, Nup62, Nup54, Nup58/45, NLP1, and Nup153.
Identifier: GO:0044613
Synonyms: nuclear pore central channel; nuclear pore central plug; nuclear pore transport channel
Parent terms: is a nuclear protein-containing complex; part of nuclear pore
Aspect: cellular component
Evidence codes: IBA biological aspect of ancestor; IDA direct assay

Genes annotated directly (1):
- nup62 (nuclear pore protein): located in, IDA PMID:35159217 | part of, IBA

Genes annotated directly: part of, IBA (7):
- nup54 (nucleoporin 54)
- DDB_G0279045 (hypothetical protein)
- DDB_G0281367 (hypothetical protein)
- nutf2 (nuclear transport factor 2)
- DDB_G0268246 (hypothetical protein)
- DDB_G0276109 (hypothetical protein)
- DDB_G0272200 (hypothetical protein)
